Disease: Microangiopathic hemolytic anemia
Species: Homo sapiens
Database: DisGeNET, all sources
UMLS: C0221021
Class: Disease or Syndrome

Score 0.3 or more (13):
- COL4A1 (collagen type IV alpha 1 chain)
- EPO (erythropoietin)
- G6PD (glucose-6-phosphate dehydrogenase)
- GCLC (glutamate-cysteine ligase catalytic subunit)
- GPI (glucose-6-phosphate isomerase)
- GSR (glutathione-disulfide reductase)
- HMOX1 (heme oxygenase 1)
- IFNA2 (interferon alpha 2)
- ITPA (inosine triphosphatase)
- SLC4A1 (solute carrier family 4 member 1 (Diego blood group))
- SPTB (spectrin beta, erythrocytic)
- TPI1 (triosephosphate isomerase 1)
- EIF2AK1 (eukaryotic translation initiation factor 2 alpha kinase 1)

Score 0.1 to 0.3 (15):
ADAMTS13, CFH, CFB, C1QA, C1R, C3, CFHR1, CFI, IRAK1, CD46, SPP1, STAT4, THBD, CFHR3, HELLPAR

Score below 0.1, mostly text-mined (3):
SLC25A10, HP, RN7SL263P
